Organism: Mus musculus
Source: Enrichr library MGI Mammalian Phenotype 2017
Set type: genes associated with a phenotype

Genes (20):
- Srebf1 (sterol regulatory element binding transcription factor 1)
- Sik3 (SIK family kinase 3)
- Lrp6 (low density lipoprotein receptor-related protein 6)
- Npc1 (NPC intracellular cholesterol transporter 1)
- Sirt3 (sirtuin 3)
- Apof (apolipoprotein F)
- Dbi (diazepam binding inhibitor)
- Npc2 (NPC intracellular cholesterol transporter 2)
- Mttp (microsomal triglyceride transfer protein)
- Osmr (oncostatin M receptor)
- Lep (leptin)
- Mir122 (microRNA 122)
- Gpat3 (glycerol-3-phosphate acyltransferase 3)
- Pon3 (paraoxonase 3)
- Nr1h3 (nuclear receptor subfamily 1, group H, member 3)
- Lipa (lipase A, lysosomal acid type)
- Epm2a (epilepsy, progressive myoclonic epilepsy, type 2 gene alpha)
- Stard3 (StAR related lipid transfer domain containing 3)
- Rgn (regucalcin)
- Ldlr (low density lipoprotein receptor)

Gene set: MP:0010027 increased liver cholesterol level
